Organism: Homo sapiens
Source: KEA3, KinomeScan library
Content: kinases bound by a drug in KINOMEscan assays

Kinases bound (5):
- KIT (KIT proto-oncogene, receptor tyrosine kinase)
- CSF1R (colony stimulating factor 1 receptor)
- PGFRB
- ABL1 (ABL proto-oncogene 1, non-receptor tyrosine kinase)
- DDR1 (discoidin domain receptor tyrosine kinase 1)

Set: Masitinib
